Structure: abductor hyohyoid
Species: Danio rerio
Database: Alliance of Genome Resources curated wild-type expression
Description: Hyoid muscle that originates at the first branchiostegal ray and inserts in the mesial aponeurosis, meeting its contralateral counterpart.  The abductor hyohyoid is responsible for expansion of the branchiostegal membrane.
Identifier: ZFA:0000462
Synonyms: abductors hyohyoid; hyohyoideus abductor
Parent terms: is a hyoid muscle; part of hyohyoideus
Aspect: zebrafish anatomy

Genes expressed here (3):
- tnnc1b (troponin C type 1b (slow)): (Larval:Day 4, RNA in situ) PMID:18480160
- smyhc2 (slow myosin heavy chain 2): (Larval:Day 4, RNA in situ) PMID:18480160
- smyhc1 (slow myosin heavy chain 1): (Larval:Day 4, RNA in situ) PMID:18480160
